# ETP-46464

Organism: Homo sapiens
Source: Probes & Drugs

Targets (5):
- ATR (ATR checkpoint kinase): biochemical pActivity 7.85
- MTOR (mechanistic target of rapamycin kinase): biochemical pActivity 9.22
- ATM (ATM serine/threonine kinase): biochemical pActivity 6.26
- PRKDC (protein kinase, DNA-activated, catalytic subunit): biochemical pActivity 7.44
- PIK3CA (phosphatidylinositol-4,5-bisphosphate 3-kinase catalytic subunit alpha): biochemical pActivity 6.77
